Organism: Candida albicans SC5314
Source: Gene Ontology annotations
Aspect: biological process
Evidence codes: IBA biological aspect of ancestor

Genes annotated directly (2):
- PXA1: involved in, IBA
- PXA2: involved in, IBA

GO term: very long-chain fatty acid catabolic process
The chemical reactions and pathways resulting in the breakdown of a very long-chain fatty acid. A very long-chain fatty acid has an aliphatic tail containing more than 22 carbons.
Identifier: GO:0042760
Synonyms: very-long-chain fatty acid breakdown; very-long-chain fatty acid catabolic process; very-long-chain fatty acid catabolism; very-long-chain fatty acid degradation
Parent terms: is a very long-chain fatty acid metabolic process; is a fatty acid catabolic process
